# melanin biosynthetic process (GO:0042438)

Organism: Drosophila melanogaster
Source: FlyEnrichr library GO Biological Process GeneRIF
Set type: genes linked to the term through PubMed papers that mention both

Genes (9):
- PPO3 (Prophenoloxidase 3)
- mTor (mechanistic Target of rapamycin)
- Tep4 (Thioester-containing protein 4)
- PPO2 (Prophenoloxidase 2)
- heix (heixuedian)
- Spase12 (Spase 12-subunit)
- rgn (regeneration)
- PPO1 (Prophenoloxidase 1)
- knk (knickkopf)
